Organism: Mus musculus
Source: MouseCyc, ConsensusPathDB

Genes (9):
Pmm1, Mpi, Hkdc1, Hk2, Gmppa, Pmm2, Hk1, Hk3, Gmppb

Pathway: GDP-mannose metabolism
